Organism: Homo sapiens
Source: miEAA, NPInter mature

microRNAs (1):
- hsa-miR-24-2-5p

microRNA set: WISP1
